Organism: Homo sapiens
Source: Enrichr library Enrichr Users Contributed Lists 2020
Set type: gene lists contributed by users
Resource: https://maayanlab.cloud/Enrichr

Genes (100):
- EPC2 (enhancer of polycomb 2)
- ABT1 (activator of basal transcription 1)
- VSIG4 (V-set and immunoglobulin domain containing 4)
- MRPL19 (mitochondrial ribosomal protein L19)
- DTWD2 (DTW motif tRNA-uridine aminocarboxypropyltransferase 2)
- LMBRD1 (LMBR1 domain containing 1)
- ZC3H12B (zinc finger CCCH-type containing 12B)
- EVA1A (eva-1 homolog A, regulator of programmed cell death)
- IL36R (interleukin 36 receptor)
- CAPSL (calcyphosine like)
- TMEM67 (transmembrane protein 67)
- ELDR (EGFR long non-coding downstream RNA)
- UPRT (uracil phosphoribosyltransferase homolog)
- WNT5A (Wnt family member 5A)
- IL1RAPL1 (interleukin 1 receptor accessory protein like 1)
- SPRY2 (sprouty RTK signaling antagonist 2)
- OPHN1 (oligophrenin 1)
- HSPB8 (heat shock protein family B (small) member 8)
- ADO (2-aminoethanethiol dioxygenase)
- SGPP2 (sphingosine-1-phosphate phosphatase 2)
- PIK3R6 (phosphoinositide-3-kinase regulatory subunit 6)
- ACVR2A (activin A receptor type 2A)
- GABRB1 (gamma-aminobutyric acid type A receptor subunit beta1)
- CDKAL1 (CDKAL1 threonylcarbamoyladenosine tRNA methylthiotransferase)
- RBL2 (RB transcriptional corepressor like 2)
- ACTR3 (actin related protein 3)
- ABCB7 (ATP binding cassette subfamily B member 7)
- MBD5 (methyl-CpG binding domain protein 5)
- FANCL (FA complementation group L)
- MSC (musculin)
- CBLB (Cbl proto-oncogene B)
- RBM12B (RNA binding motif protein 12B)
- MYH10 (myosin heavy chain 10)
- ASIC5 (acid sensing ion channel subunit family member 5)
- PDP1 (pyruvate dehydrogenase phosphatase catalytic subunit 1)
- TSPAN12 (tetraspanin 12)
- FHIT (fragile histidine triad diadenosine triphosphatase)
- SPOCK3 (SPARC (osteonectin), cwcv and kazal like domains proteoglycan 3)
- SLC35F5 (solute carrier family 35 member F5)
- PJA1 (praja ring finger ubiquitin ligase 1)
- EFNB1 (ephrin B1)
- EGR2 (early growth response 2)
- IL1R2 (interleukin 1 receptor type 2)
- KCTD1 (potassium channel tetramerization domain containing 1)
- ENY2 (ENY2 transcription and export complex 2 subunit)
- ATP2B1 (ATPase plasma membrane Ca2+ transporting 1)
- VRK2 (VRK serine/threonine kinase 2)
- PRL (prolactin)
- LPAR4 (lysophosphatidic acid receptor 4)
- FRMD8 (FERM domain containing 8)
- MIR223 (microRNA 223)
- MAGEB4 (MAGE family member B4)
- NR0B1 (nuclear receptor subfamily 0 group B member 1)
- TDO2 (tryptophan 2,3-dioxygenase)
- MSN (moesin)
- CREG2 (cellular repressor of E1A stimulated genes 2)
- MAGEB2 (MAGE family member B2)
- TRHR (thyrotropin releasing hormone receptor)
- PMAIP1 (phorbol-12-myristate-13-acetate-induced protein 1)
- SGCD (sarcoglycan delta)
- IL1R1 (interleukin 1 receptor type 1)
- RTKN2 (rhotekin 2)
- UGT3A1 (UDP glycosyltransferase family 3 member A1)
- PIK3R5 (phosphoinositide-3-kinase regulatory subunit 5)
- ZNF322 (zinc finger protein 322)
- IL18R1 (interleukin 18 receptor 1)
- CTSO (cathepsin O)
- NRBF2 (nuclear receptor binding factor 2)
- NXPH2 (neurexophilin 2)
- NFKBIZ (NFKB inhibitor zeta)
- SRRM4 (serine/arginine repetitive matrix 4)
- P2RY10 (P2Y receptor family member 10)
- SPOPL (speckle type BTB/POZ protein like)
- YIPF6 (Yip1 domain family member 6)
- NUDCD1 (NudC domain containing 1)
- PIK3C3 (phosphatidylinositol 3-kinase catalytic subunit type 3)
- JMJD1C (jumonji domain containing 1C)
- COL19A1 (collagen type XIX alpha 1 chain)
- CACNA2D3 (calcium voltage-gated channel auxiliary subunit alpha2delta 3)
- AQP4 (aquaporin 4)
- FRMD8P1 (FERM domain containing 8 pseudogene 1)
- CCDC60 (coiled-coil domain containing 60)
- MAGEB1 (MAGE family member B1)
- DIAPH2 (diaphanous related formin 2)
- KYNU (kynureninase)
- ARHGAP15 (Rho GTPase activating protein 15)
- NTN1 (netrin 1)
- KCND2 (potassium voltage-gated channel subfamily D member 2)
- ZNF503 (zinc finger protein 503)
- PAX3 (paired box 3)
- EDA (ectodysplasin A)
- NXPE3 (neurexophilin and PC-esterase domain family member 3)
- ORC4 (origin recognition complex subunit 4)
- SPDYE4 (speedy/RINGO cell cycle regulator family member E4)
- LAS1L (LAS1 like ribosome biogenesis factor)
- ARID5B (AT-rich interaction domain 5B)
- RAPGEF2 (Rap guanine nucleotide exchange factor 2)
- UGT3A2 (UDP glycosyltransferase family 3 member A2)
- NDFIP2 (Nedd4 family interacting protein 2)
- DLGAP1 (DLG associated protein 1)

Gene list: A2B, filtermutation
